microRNA set: MYL9
Species: Homo sapiens
Database: miEAA, NPInter mature

microRNAs (23):
hsa-miR-1266-5p, hsa-miR-135b-3p, hsa-miR-147a, hsa-miR-1914-3p, hsa-miR-1915-3p, hsa-miR-2355-5p, hsa-miR-3127-5p, hsa-miR-3132, hsa-miR-3144-3p, hsa-miR-3155a, hsa-miR-3179, hsa-miR-3199, hsa-miR-3202, hsa-miR-323a-3p, hsa-miR-326, hsa-miR-330-3p, hsa-miR-423-3p, hsa-miR-4289, hsa-miR-4290, hsa-miR-432-3p, hsa-miR-4327, hsa-miR-491-3p, hsa-miR-612
